UM-UC-3
Homo sapiens, Enrichr library DepMap CRISPR GeneDependency CellLines 2023

Set type: genes whose CRISPR knockout reduces the fitness of a cancer cell line
Resource: https://depmap.org/

Genes (475):
AARS2, ACSL3, ADAT3, ADH5, ADRM1, ADSS2, AHCYL1, AIFM1, AIP, AK2, AKIRIN1, ALX3, ARHGEF7, ARID2, ARMC10, ARMC5, ARPC2, ASH2L, ASNS, ATMIN, ATP13A1, ATP5ME, ATP5MG, ATP5PF, ATP5PO,
ATXN10, AUP1, BAP1, BARD1, BCAR1, BCAR3, BCS1L, BET1, BIRC6, BLTP2, BRAT1, BRD7, C18ORF21, C1D, C1QBP, C3orf38, C9orf78, CABIN1, CAD, CADM4, CAND1, CARM1, CBLL1, CBX1, CCDC6,
CCNT1, CCP110, CDK13, CDK6, CDS2, CELF1, CEMIP2, CEP152, CEP55, CEPT1, CERS2, CHD1, CHTF18, CHTF8, CHTOP, CILP, CIP2A, CIT, CITED4, CKS2, CLPX, CMIP, CNN2, CNOT7, COA5,
COASY, COG6, COG7, COP1, COQ2, COQ5, COX11, COX5B, COX6B1, COX6C, COXFA4, CPAMD8, CRK, CRYGD, CTAGE9, CTBP2, CTC1, CUL2, CWC25, CYB5B, DARS2, DDA1, DET1, DHX30, DLG5,
DLST, DNAJC19, DNAJC30, DOCK7, DPY30, DSCC1, E2F3, EARS2, EFNA5, EGLN1, EIPR1, ELAVL1, ELMO2, ENO1, EPC1, EPOP, FAF2, FAM25A, FAM50A, FANCM, FBXO42, FERMT2, FH, FITM2, FLII,
FOSL1, FOXM1, FPGS, FRG2C, GART, GATAD2A, GATB, GCSH, GFM1, GJA3, GLRX5, GMNN, GNB1, GNG5, GOLGA6D, GOLGA6L6, GOLGA8N, GOLT1B, GOT2, GPI, GSTM2, H1-2, H2AC7, H2AC8, H2BC3,
H3C11, H3C4, HAO2, HAPLN2, HECTD1, HEMK2, HEXIM1, HIKESHI, HK2, HNRNPA1, HNRNPA1L2, HNRNPF, HSD17B10, HSD17B12, HSD3B1, HUS1, IDH3A, IGF2BP2, ILK, IMMT, IMPDH2, INTS15, IPPK, ISCA1, ITGAV,
ITGB5, JTB, JUN, KAT2A, KCNA10, KCNA3, KCND3, KCTD10, KIF14, KLHL11, KNTC1, KRAS, KRT33A, KRTAP19-3, KRTAP5-3, KRTAP9-6, LAMTOR4, LARS2, LCE1B, LEMD2, LENG8, LGALS9, LIG1, LIN54, LRRC37A2,
LUC7L2, LYPLA1, MAEA, MAGEA6, MAPKAP1, MARK2, MATR3, MBTPS2, MCPH1, MDC1, METTL1, METTL17, MGRN1, MICOS10, MINDY2, MIOS, MIX23, MPV17L2, MRE11, MRM2, MRPL11, MRPL12, MRPL14, MRPL16, MRPL19,
MRPL20, MRPL22, MRPL23, MRPL24, MRPL28, MRPL3, MRPL44, MRPL47, MRPL48, MRPL50, MRPL54, MRPL58, MRPS17, MRPS2, MRPS25, MRPS27, MRPS35, MRPS6, MSI2, MTCH2, MTFMT, MTHFD1, MTRF1L, MYBPHL, NAA35,
NACA2, NARS2, NCKAP1, NDUFA13, NDUFA2, NDUFA6, NDUFA8, NDUFAF3, NDUFB4, NDUFB8, NDUFS1, NDUFS2, NDUFS7, NFATC2IP, NFYA, NME2, NR2C2AP, NRAS, NRBF2, NSMCE1, NSMCE2, NSUN4, NUP42, NUP58, NXT1,
OLFML3, OR4C46, OR4D9, OR4K1, ORC3, OVGP1, OXSM, PABIR1, PAK2, PALB2, PARN, PCNP, PDCD6IP, PDCL3, PDE12, PDPR, PFAS, PGM3, PGP, PHF23, PHF8, PHGDH, PI4KB, PIGH, PIGU,
PIGY, PIK3CB, PIK3R4, PITRM1, PKN2, PMVK, PNISR, PNKP, POGZ, POLG, POLR1G, POM121, POTEF, POTEH, PPP2R5C, PPP6R3, PQBP1, PRAMEF18, PRDM10, PRDX1, PRDX2, PRKAR1A, PRORP, PSAT1, PSMG1,
PTBP1, PTCD1, PTK2, PTMS, PTPN1, PUM1, PXN, PYURF, QRSL1, RAB18, RAB1A, RAD51B, RANBP1, RAPGEF6, RARS2, RBIS, RBM15, RBMS1, RBSN, RCC1L, RELA, RFWD3, RGP1, RGPD4, RHOA,
RHOC, RICTOR, RMI2, RMND5A, RNF123, RNF168, RNF40, RPIA, RPP25L, RPRD1B, RPUSD4, RRAGA, RRAGC, RRP36, RTRAF, RTTN, SAP130, SCAF4, SCNM1, SDHA, SDHAF2, SDHB, SETD2, SETDB1, SINHCAF,
SLC20A1, SLC25A26, SLC25A38, SLC2A1, SLC38A2, SLC39A10, SLC4A7, SMS, SNRNP48, SNRPA, SORT1, SOWAHC, SPATA31A7, SPTSSA, SRRM2, SSBP1, STAMBP, STARD7, STK11, STK40, STRIP1, STUB1, STX4, STXBP3, SUGP2,
SUZ12, SYNCRIP, TADA2A, TAF1D, TAFAZZIN, TDP2, TEDC1, TEDC2, TEN1, TGIF1, THAP5, THOC6, THUMPD1, TIMM17A, TIMM8A, TKT, TLN1, TM2D1, TM2D2, TMEM11, TMSB10, TNPO1, TOMM70, TOX4, TPRKB,
TRAPPC13, TRAPPC2L, TRIM33, TRIM43, TRIR, TRMT10C, TRUB2, TUBD1, TUBE1, TUFM, TWNK, UBA6, UBE2H, UBE2V1, UGT2B11, UMPS, UNC50, UQCRB, USE1, UTP14A, VCL, VEZT, VMA21, VPS16, VPS45,
VPS52, VPS54, VTI1B, WAC, WARS2, WDR26, WDR73, WWTR1, XRCC2, YEATS2, YPEL3, ZC3H13, ZEB1, ZFC3H1, ZFP36L1, ZFP36L2, ZNF143, ZNF273, ZNF593, ZNF730, ZNF91, ZNF98, ZNHIT1, ZNRD2, ZZZ3
